Organism: Homo sapiens
Source: DoRothEA, low-confidence levels D and E
Confidence scale: A (highest, curated) to E (lowest, predicted from motifs or co-expression)

Confidence E, positive mode of regulation (173):
TIMCC OXLD1 ZNF606 POP4 PDCD6 PYM1 WDR53 VPS33B PIGC CLN3 PROSER1 RNF25 EIF2AK1 COMMD4 COG2 ZNF195 CACFD1 CIAPIN1 SCO1 NAT1 UBLCP1 GPHRB CCDC25 ZNF396 KANSL2
ASB13 POLR3F BCDIN3D RPP38 TRIM39 TEFM PEX11B ZFP3 GPATCH3 ABT1 WDR55 CNOT11 PLPP6 ASTE1 LLPH TRMO RAMAC TMEM183A RPUSD1 MRPS18C RER1 PIGM FANCI FANCF SMUG1
FASTKD3 RNF34 ANKRD49 TMEM208 ZNF552 PEX16 MEN1 SLC67A2 DBR1 NUDT22 PSME3IP1 DOLK SNX11 SEPHS2 HYLS1 ELOVL1 TIGD2 RNF121 ATG16L1 PIGBOS1 EXO5 NSMCE4A PDCD2L PGBD4 ZNF75A
TDP2 AP5M1 SETD6 ZNF613 SLC61A1 TMEM186 TRPT1 ZC3H10 PHKG2 YIPF1 MCRS1 TMCO1 ZNF101 TFIP11 HPF1 DHX32 HNRNPUL2 YJU2B EID2 MED18 TRAPPC14 PMPCB PMPCA PGP ALKBH3
CPSF3 RETREG2 CYB561D1 GPHRA BUD13 HECTD3 SIRT7 CD2BP2 RRP36 PIGO NUP43 MRFAP1L1 ISY1 SRSF9 CYP2R1 INTS14 ZNF587B PRR13 ELAC1 HEXIM1 HARS2 C18orf21 MBD4 USF1 TRIM62
RAD1 SCNM1 MRPS23 SNX14 ZSCAN9 ZNF48 CSTF2 VMA12 FAM32A OBI1 IRAK4 ZNF77 TRIM13 GOLGA5 TMEM126B BRMS1 SPSB2 PDCD2 ZKSCAN4 ZNF584 STK16 MTFMT RARS1 SLTM SPDL1
MTERF1 TMEM179B NIF3L1 MTIF2 TBCC ALG1 ZNF200 TMEM177 CAAP1 ZBTB24 RPUSD2 FBXO9 GTF3C2 LRR1 ACTR8 TSLIG1 UNC50 ZNF440 ZNF530 DHX16 ZNF3 TMEM139 GPN2

Transcription factor: ZSCAN16 (zinc finger and SCAN domain containing 16)
